Bone Marrow-L2-Late Erythroid
Homo sapiens, Enrichr library Azimuth 2023

Set type: marker genes of a cell type
Resource: https://azimuth.hubmapconsortium.org/

Genes (9):
ADD2 EPCAM HBG1 IFIT1B RHAG RHCE SPTA1 TLCD4 TSPO2
